# HOXC13 (homeobox C13)

Organism: Homo sapiens
Source: ChEA3 tissue library, retina
Content: genes co-expressed with the factor in samples of this tissue

Co-expressed genes (300):
HOXC10, LY6K, ART1, MISP, RPS24P17, HOXA10, HOXA13, CTC-295J13.3, ALPG, RP11-470B22.1, MAGEB2, HOXA11, C11orf86, CT83, ALPI, RP11-599B13.9, HOXC11, CPS1, PAGE1, TNFSF9, MAGEA3, PSCA, ALPP, PRSS21, S100P,
PCSK9, FOXN1, RP11-471M2.4, SPINK6, AKAP8P1, PNKDP1, OSBPL5, POU2AF2, SLC12A3, RAP2CP1, BST2, MAGEA9, RP11-762N20.1, TLX3, H2AC19, DUSP9, EIF1P4, HOXA10-HOXA9, MRPS35P3, AC087762.1, MAGEA6, PKP3, C19orf33, AC006130.4, RP11-810P12.1,
GDA, RP3-406C18.1, CD70, MAGEB6, TPT1P12, SLC25A24P1, CCN5, MFSD12, RP11-736N17.9, IGFL1P1, NPY4R2, KCNK15, ZFHX3, PTGES, PRAC2, RP11-748H22.1, IGHV1OR15-4, RP11-361C13.1, CTD-2139B15.1, AC092570.1, CD24P2, TEKTIP1, RRM1, ABCC2, PTMAP4,
RP11-144G6.13, RPL18P13, DNMT3L, MCRIP2P1, RP1-142F18.2, PRR23A, EPPK1, SSU72P6, H3C15, H3C14, RP11-313M3.1, EPGN, STUM, FGL1, MSLNL, RP1-169K13.3, PZP, SAPCD2P3, MYPN, H4C9, H3C13, TESC, CH17-38B12.4, GLP2R, IMPA2,
RP1-85D24.1, MAGEB17, RP11-666O2.4, ECEL1P1, CAPG, HOXA6, GJB3, AC016577.1, EVPLL, ASS1P1, CFD, TFRC, HMGN1P16, PRTN3, MTND3P1, ENPP7, S100A4, CLDN7, RNY4P13, TMEM238, MSLN, HOXC5, CTB-159G17.4, LGALS9B, RP11-775A1.2,
SLC7A5P2, SNX18P2, MYZAP, RHOG, AVPI1, NXPE2, H3P26, PDE1A, ANXA2R, H2AC12, ANXA8, ATP5MC1P6, ECEL1P3, CTD-3222D19.2, NPY4R, RP11-460N20.3, PDCD6, RHOV, RNF182, EN2, FZD10, H3C10, SNRPCP5, H3C4, CITED4,
RP11-448K10.1, OR51R1P, AGFG2, SSU72L4, GCHFR, AC009133.22, OXCT1, RP11-712L6.8, RP11-589M2.1, HTATIP2, RP1-4G17.5, H3C9P, MYC, DNPH1, CARD10, SLC43A3, AL022578.1, H2AJ, VTI1BP4, NKX2-3, RP13-766D20.1, LENG9, EBP, ZBTB45P2, HPDL,
RP11-354B3.1, CDYL2, SOX17, H4C11, RPS2P25, PASD1, H4C14, AL022344.2, H1-1, RNF223, MAGEA12, BRIX1, HMX3, RP11-145E5.5, SACK1A, SSTR1, RP11-864G5.8, ZNF831, PITX1, OAS1, TMPRSS3, RP11-864G5.7, GKN2, H2BC12, MCAT,
CBY3, CH507-9B2.2, SPINK13, HNRNPA1P33, GPATCH4, H2BC7, CDA, MRM3, PRPS2, RP11-1223D19.6, CU104787.1, CTD-2138O14.1, PRDM15, RP11-507F16.1, AP000358.5, AC007136.1, RPS4XP12, MRPL36, RP11-718M20.5, DDIT4, BARHL1, FOXL2, GAL, TSR1, PIM3,
LRFN4, H2BC15, PRR25, SERPINB5, SEC14L4, NME1P1, CTC-429P9.4, ZG16B, OTULINL, BIK, CALHM3, CTC-479C5.11, MCM2, SRMS, EIF2S3, RP3-363L9.1, PGAP2, P2RX5, HMG20B, ACP4, HOXB7, NUP98, CYB5B, NPR1, TCFL5,
HOXB6, CTD-2165H16.3, TMEM106C, H3C8, PPAN, GEMIN4, SIK1, RP11-350O14.18, H4C16, AC007326.1, NDRG1, RP11-603B24.6, CHAF1A, ZNF622, HOXC6, BRINP3, RP11-9M16.3, SLC27A2, NDUFC2, H2BC17, FEN1, COX6CP2, ALOX12B, KAZALD1, HOXC9,
RP11-573D15.1, GATA2, MID1IP1, TRAP1, RP11-481L19.2, RNF225, SVEP1, RPL8, TINCR, RP11-447H19.4, STAT5A, PDHA1, CIMAP1B, HRCT1, PC, SAMD9, LONRF3, PLAAT2, H2AC13, SYT12, NOTUM, CTD-2015B23.2, MACROD1, H2BC9, H2AC21
